# BAZ2B (bromodomain adjacent to zinc finger domain 2B)

Organism: Homo sapiens
Source: ChEA3 tissue library, hematopoietic
Content: genes co-expressed with the factor in samples of this tissue

Co-expressed genes (300):
KCNMB3, AC009506.2, LCN6, RESF1, F2RL3, HSPBAP1, FAM90A18, FAM90A19, TCF23, FAM90A3, FSIP2, MAB21L3, ELOCP32, GPR148, PRPSAP1, LARP7P3, MYLK3, FAM90A8, VLDLR, DNAL1, RP11-677N16.1, CSHL1, SLC2A11, CSH2, MISFA,
GH2, UQCRHL, CARD14, TMED4, ZNF540, ADH4, VSNL1, ASTN2, YWHAQP5, NPFFR1, EFCAB12, CSH1, HOOK3, ZNF969P, RPL23AP68, ATP9B, NDUFB4P3, PGAM1P2, KPNA5, TMEM145, NPIPB4, NMNAT1, HERPUD2, CACNG3, GK5,
MOGAT3, CYCSP25, RP11-282M24.1, AC006499.1, INTS9, WDPCP, TBC1D8B, CCDC144A, ZC2HC1C, NEDD4, ANKRD44, CDH17, MSMB, HLA-DRA, ONECUT3, C1orf141, USP15, KCNE4, RP11-47I22.4, CYCSP5, ZFP14, ITK, ZNF713, LONRF2, SHISA9,
MLANA, RAET1E, AMD1P4, FGF22, THOC1, GHR, PRR27, DRAXIN, RSPH10B, ACACB, PTGR2, IFT38, AC026954.6, GTF2IRD1P1, SRGAP3, ADGRF1, RPS4XP5, RP4-798A17.5, DNAJC24, CDKL5, SSTR2, SPATA6L, CEACAM1, FBXL8, PRKN,
FAM180B, HYCC2, RPL23AP36, EFHC1, MEFV, NANOGP1, OR10J1, LHFPL5, ATP6V0D2, HPX, ACOXL, CTC-281F24.3, SLC29A4, ITSN2, SLC60A2, CDKL3, HES2, REXO1L1P, SPACA6, MTFMT, GFOD2, PLA2G1B, GGT6, SP110, ZNF852,
SIM2, DAPK2, RSPH10B2, RP11-561C5.7, MPV17L, KIR3DX1, TSLIG3C, ANKRD36C, ARHGEF4, RP11-307A17.2, ZNF101, ITGA1, ADAM29, DACT3, NCMAP, MAPK13, RP11-605P22.1, MTRFR, TMEM169, MPPED2, MICB, SH3TC1, PCDHA10, PCDHA4, RP11-44F14.1,
ZNF674, SYAP1, ARID4B, HAMP, ANAPC15, RP11-382D8.5, PRAMEF1, TMEM45A, EPB41L5, SYNE1, HACE1, SAMD8, SULT1B1, OLA1P3, RP11-124L9.2, FBXO27, MAP3K12, FAM241A, KCNJ6, APC2, TMEM213, ADAM20, DRC3, FAM151B, ELMOD1,
GAPDHP59, ORC4, SCIN, ALPK1, LUC7L3, POPDC1, CCDC144BP, BLOC1S6, HEXIM2, TDRD3, HCAR1, IGHJ2, HOOK2, AGBL4, PABPC1P9, FUT2BP, PFN1P3, DIPK2B, CLN5, TNRC6B, KCNA7, CFAP74, DOCK8-AS1, GRAMD2A, CCSAP,
AKAP9, AL354822.1, TSPAN10, RAB3IP, EIF4A2P2, TLCD2, PKN2, XRN1, RP11-266L9.1, TYRO3, SLC14A2, ARHGDIG, ZNF700, ZNF382, MORC4, HHIP, KCNC2, WDR31, RP11-358L22.2, SPIRE2, PKD2L2, RP11-229P13.2, PLPP2, CARD8, SACK1E,
HTRA4, ALDH8A1, ZNF37A, UQCRHP3, GTF2IRD2, GSTT4, SOX5, RP11-153M7.3, TFAP4, RP4-799G3.2, ABCC9, ZBTB37, FFAR2, MPLKIP, PKD1L2, RP11-295B17.6, RGS17, KANSL1L, TM4SF19, USHBP1, CYP17A1, FPGT-TNNI3K, PRPF38B, TGIF2-RAB5IF, CYP8B1,
SLC1A6, ATCAY, RP11-15G8.1, RAD52, SRD5A1, ADGRD1, SLC24A2, SPACA9, ATF7IP, MTND4P30, EGFEM1P, AKAP6, TMC7, CTRC, ABCA8, SCRG1, FAM90A16, LASP1NB, ABHD18, ZNF365, BCORP1, WTIP, GYG2P1, NLRP12, GALNT9,
SULT2A1, MORN3, TEX9, PNISR, SLC25A45, RPL23AP22, GRIN2B, SLFN12L, SV2C, STRC, IQANK1, GPR83, C10orf53, SLC47A2, PLA2G4C, RP11-339B9.1, CENPUP2, TTN, RP5-961K14.2, KCTD1, CORIN, LRRC37A3, DUX4L34, WBP2NL, SLC28A2
